Organism: Homo sapiens
Source: UniBind robust binding sites (part 6 of 11)
Method: ChIP-seq peaks with a well-placed motif match, within 1000 bases of a transcription start site; from most of the collection's experiments

Genes with a site, most supported first, continued:
RB1, RB1-DT, CAB39L, PHF11, ENSG00000176882, RPS4XP16, DIAPH3, LOC780529, SOX21-AS1, HS6ST3, ERCC5, ENSG00000259060, LRP10, REC8, CIDEB, LTB4R2, SCFD1, COCH, AP4S1, STRN3, NPAS3, PAX9, FOXA1, FKBP3, ENSG00000258537,
GNG2, RTRAF, STYX, ENSG00000285774, LGALS3, PSMA3-AS1, GALNT16, MAP3K9, DPF3, ACOT4, ENSG00000288797, ACOT6, FOS, BATF, ESRRB, GALC, GPR68, TRIP11, SLC24A4, AL132642.1, GSC, ENSG00000285205, CCNK, ENSG00000258982, ENSG00000258404,
LINC02323, MIR203A, MIR203B, TMEM179, VESTAR, JAG2, ENSG00000175779, RPLP0P10, DNAJC17, ZFYVE19, OIP5, NUSAP1, TYRO3, PLA2G4E-AS1, ZNF106, CDAN1, PDIA3, CATSPER2P1, ENSG00000259595, CTDSPL2, GLDN, DMXL2, AC026770.1, BCL2L10, MYO5C,
AC018926.2, TCF12-DT, ENSG00000259353, ENSG00000259738, AC069368.2, ISLR2, TMEM266, CIB2, CFAP161, ENSG00000259404, ENSG00000259609, ENSG00000291062, SLC28A1, ENSG00000291212, CRTC3, ENSG00000258665, AC127520.1, MCTP2, TTC23, RNU6-807P, HBM, HBA1, ENSG00000290010, IFT140, CRAMP1,
NUBP2, SPSB3, AC005606.2, NTN3, PDPK1, ENSG00000260565, IL32, ZNF597, TRIDDENT, ENSG00000288935, MGRN1, GRIN2A, LITAF, PKD1P6, AC126763.1, MIR3180-4, LDAF1, TNRC6A, IL4R, AC106739.1, IL21R, ZNF785, AC093249.2, HSD3B7, AC018558.1,
ENSG00000269622, ZNF423, NKD1, MPHOSPH10P1, ENSG00000261804, GNAO1, OGFOD1, NUDT21, MT1A, BEAN1-AS1, PHAF1, SLC12A4, PLA2G15, ENSG00000260537, HYDIN, AP1G1, LINC01572, MAF, LINC02139, FENDRR, ZCCHC14-DT, LOC101927793, TUBB3, AC092143.2, RTN4RL1,
ACADVL, YBX2, FGF11, CHRNB1, KDM6B, TMEM107, ENSG00000266824, AURKB, ZNF18, ENSG00000289910, LINC02093, HS3ST3B1, PMP22, LRRC75A, TRIM16L, SLC47A1, ALDH3A1, ARHGAP23, LRRC37A11P, ENSG00000266013, CDK12, STARD3, GRB7, PSMD3, CCR7,
NT5C3B, HSD17B1-AS1, ENSG00000267166, AC007993.2, EFTUD2, DNAAF19, ENSG00000264070, SP2, ENSG00000264920, AC018521.2, PRR15L, HOXB3, CALCOCO2, ITGA3, PICART1, SAMD14, MRPL27, EME1, ENSG00000253102, AC005920.4, COX11, STXBP4, MIR142, AC005828.4, KCNJ2-AS1,
DNAI2, ATP5PD, KCTD2, ENSG00000270993, SLC16A5, MYO15B, GALK1, LOC105274304, AC111182.1, TMC8, TMEM235, ENSG00000267676, ENSG00000289922, ENSG00000289913, ENSG00000287737, LINC00667, ENSG00000264575, AP001496.2, ARHGAP28, ENSG00000266441, AP001033.3, APCDD1, CHMP1B, LDLRAD4, ABHD3,
AC027449.1, AQP4, AC104985.2, DTNA, AC011815.2, MOCOS, COSMOC, TPGS2, KIAA1328, PSTPIP2, LOXHD1, ZBTB7C, CFAP53, C18orf54, STARD6, LOC105372143, KDSR, KDSR-DT, ENSG00000288828, ZNF407, ZNF407-AS1, HSBP1L1, R3HDM4, CNN2, BTBD2,
SLC39A3, ENSG00000267001, SEMA6B, GTF2F1, ENSG00000214347, CD70, RPL7P50, XAB2, PET100, ENSG00000268400, CERS4, ADAMTS10, ZNF699, TMEM205, ENSG00000289985, ZNF441, ZNF433-AS1, LOC100289333, ZNF443, ENSG00000268870, DAND5, AKAP8L, C19orf44, CALR3, KCNN1,
ENSG00000213999, RFXANK, BORCS8, GMIP, ZNF14, ENSG00000266904, ZNF56P, ZNF708, PLEKHF1, GARRE1, FXYD5, LSR, AC002511.1, ZNF345, ENSG00000291239, ZNF875, PPP1R14A, YIF1B, ZFP36, ZNF780B, ZNF224, ZNF225-AS1, APOC1, CLPTM1, AC005757.1,
HIF3A, PRKD2, MIR3191, CARD8, EMP3, FUT1, BCAT2, NUCB1, PTH2, RCN3, ENSG00000269388, LINC01530, ZNF649, ZNF615, ZNF880, ZNF528, ZNF528-AS1, ZNF347, PTPRH, KMT5C, CCDC106, ENSG00000279959, ZNF582, ZNF582-DT, ZNF550,
ZIK1, ZNF211, ZNF586, ZNF329, ZNF446, AC012313.7, RPS7, RSAD2, ENSG00000289033, AC106875.2, MYCN, KCNS3, EFR3B, LINC01460, SIX2, AC093702.1, VRK2, AC068193.1, B3GNT2, SPRED2, RN7SL160P, LBX2, LOXL3, LOC102724497, TACR1,
C2orf68, ATOH8, ADRA2B, UNC50, COA5, ENSG00000281162, ENSG00000277527, LINC01102, NCK2, MALL, AC110769.2, ACTR3-AS1, TMEM37, INHBB, HS6ST1, ARHGEF4, ARHGEF4-AS1, LYPD1, NXPH2, QTMAN-AS1, AC008063.2, SCN2A, GALNT3, LINC01124, RAPGEF4,
RAPGEF4-AS1, MTX2, ZNF385B, NCKAP1, ANKAR, HECW2, PLCL1, SGO2, NDUFB3, HYCC2, FZD7, AC069148.1, RAPH1, ADAM23, ERBB4, FN1, ENSG00000230695, MARCHF4, RNF25, STK36, SPEG, ASIC4, AC079834.2, SCG2, AP1S3,
FAM124B, LOC124907995, EFHD1, ATG16L1, ARL4C, GBX2-AS1, TWIST2, AC124862.1, RBCK1, TCF15, TMEM74B, AL117335.1, AP5S1, AL161938.1, PCSK2, AL359511.3, ENSG00000226875, APMAP, AL035661.2, COMMD7, ENSG00000285382, XPOTP1, AL356652.1, MMP24OS, SNHG11,
L3MBTL1, ZNF334, LOC100131496, PTGIS, SPATA2, KCNG1, ATP9A, AC006076.1, LINC01716, MTG2, ENSG00000289537, GATA5, ENSG00000273812, ENSG00000289634, MIR3196, PTK6, RTEL1, LIME1, MYT1, LTN1, MIS18A-AS1, ENSG00000289939, ATP5MFP1, CLDN14-AS1, ENSG00000289221,
B3GALT5-AS1, MX1, RIPK4, ENSG00000289513, AP001625.2, LINC01679, AP001063.1, PCBP3, ENSG00000289421, ADA2, RTN4R, AC007663.4, SCARF2, TMEM191A, ENSG00000289564, BCR, BCRP8, ZDHHC8BP, SMARCB1, SLC2A11, AP000350.5, LRRC75B, ASPHD2, LOC105372988, OSM,
YWHAH-AS1, MIR6819, IFT27, EIF3L, ENSG00000286144, KCNJ4, TOMM22, ENSG00000228274, SACK1F, CCDC134, TNFRSF13C, SMDT1, EFCAB6, EFCAB6-DT, ARHGAP8, PHF21B, ENSG00000235159, ENSG00000289044, TTC38, MIR6821, ADM2, MAPK8IP2, OXTR, BRPF1, PRRT3,
SNORA7A, XPC, LSM3, ENSG00000228956, LRRFIP2, ENSG00000290046, GOLGA4-AS1, CTDSPL, ENSG00000290076, GORASP1, TTC21A, ENSG00000284669, AC099541.1, ZNF35, UQCRC1, C3orf62, HYAL1, GRM2, GLYCTK, ACTR8, WNT5A, ERC2, AC137936.1, CFAP20DC, ENSG00000243295,
CADPS, ENSG00000270562, GXYLT2, PDZRN3, PDZRN3-AS1, NECTIN3, PHLDB2, ENSG00000288896, GAP43, ARHGAP31, SLC49A4, ALDH1L1, ALDH1L1-AS2, ATP2C1, CPNE4, SLCO2A1, PPP2R3A, LRRC78P, ENSG00000289086, SELENOT, PTX3, ENSG00000206120, LINC02068, ABCC5, MIR1224,
FGF12-AS2, PLAAT1, ENSG00000232874, LINC02048, CPN2, ENSG00000233487, ENSG00000226435, ENSG00000291192, AC079140.6, ZNF141, ZNF721, ENSG00000289983, RNF212, AC092535.4, MAN2B2, LINC02481, ENSG00000284636, ENSG00000250634, PPARGC1A, ENSG00000248444, LGI2, FAM114A1, MIR574, NSUN7, ENSG00000289761,
ENSG00000285454, BEND4, SHISA3, SLC10A4, AASDH, ENSG00000269921, SPMAP2L, CCDC158, SOWAHB, PYURF, PIGY, PIGY-DT, NAP1L5, PDLIM5, ENSG00000260641, CXXC4-AS1, CASP6, FAM241A, ARSJ, USP53, ENSG00000178636, NDNF, EXOSC9, ENSG00000251526, LOC101927259,
ELMOD2, IL15, LSM6, ENSG00000250622, ETFDH, NPY1R, KLHL2, CPE, GALNTL6, HAND2, HPGD, ENSG00000251584, AC108169.1, STOX2, LINC02363, AHRR, CEP72, ENSG00000249650, ENSG00000279908, ENSG00000249116, AC010634.1, MED10, ENSG00000287031, RETREG1-AS1, AC022113.1,
ENSG00000248693, ENSG00000272086, RXFP3, PRLR, SPEF2, SLC1A3, ENSG00000248587, GDNF, EGFLAM-AS4, LIFR, LIFR-AS1, MIR3650, SNX18, LOC124900976, IL6ST, IL6ST-DT, ERBIN, FAM169A, ENSG00000271714, AP3B1, ELL2, KCNN2, LOC124900192, PHAX, FBN2,
P4HA2, ENSG00000197536, ENSG00000283782, SOWAHA, GDF9, UQCRQ, AC005355.1, TGFBI, GFRA3, ENSG00000120709, CTNNA1, CTNNA1-AS1, PFDN1, CD14, VTRNA1-3, ENSG00000288892, GRXCR2, SH3TC2, MIR584, SH3TC2-DT, MIR145, SMIM3, GALNT10, AC008676.1, ADAM19,
LOC105377727, NEURL1B, ENSG00000288737, LINC01485, KIAA1191, GPRIN1, SNCB, EIF4E1B, MIR4281, UNC5A, DOK3, COL23A1, SERPINB9, RPS25P7, ENSG00000279368, AL158817.1, TFAP2A, MAK, FAM8A1, ENSG00000286885, AL022726.1, LINC02980, H4C2, H3C3, ENSG00000216331,
LOC105374988, H2AC12, H3C12, ENSG00000224157, AL645939.5, POLR1H, POLR1HASP, ENSG00000278773, RNF39, FLOT1, ENSG00000272273, DDR1, ENSG00000288587, HSPA1B, ENSG00000289829, TCP11, MIR7111, MAPK13, MDGA1, LOC124901321, RCAN2, ENSG00000230910, LOC127898563, SMAP1, OGFRL1,
TTK, NT5E, PKMP3, AKIRIN2, UBE2J1, ENSG00000287683, ENSG00000283010, ENSG00000289501, USP45, PREP, ENSG00000286084, AL356859.1, SOBP, SEC63, ENSG00000272476, HS3ST5, SLC35F1, MAN1A1, AL078600.1, RNF217, LINC01013, SNORD101, TXLNB, VTA1, NMBR,
ZC3H12D, GINM1, AL590867.1, LINC02901, AGPAT4, ENSG00000223485, PDGFA, MICALL2, RNF216, MIOS, ENSG00000272894, TWIST1, AC003986.3, ITGB8, SP8, HYCC1, HOXA7, HOXA10, HOXA11, HOXA13, ENSG00000243766, ENSG00000276609, AC004549.1, SCRN1, SEPTIN7,
SFRP4, STARD3NL, ENSG00000188185, COA1, AEBP1, LINC03211, COBL, ZNF713, ENSG00000249773, SBDSP1, SEMA3A, SEMA3D, ELAPOR2, DPY19L2P4, ANKIB1, KRIT1, ENSG00000285953, ENSG00000289027, PEX1, SEM1, TRIM4, EPHB4, AP1S1, IFT22, ORC5,
AC006148.1, TMEM229A, ENSG00000224897, CALU, LOC105375501, ENSG00000290319, KLF14, MKLN1-AS, PLXNA4, WDR91, AC005229.4, KCNH2, NOS3, AC008060.4, ENSG00000233038, AC087269.3, ENSG00000255144, MICU3, ENSG00000289225, ZDHHC2, BIN3, AC105046.2, NEFM, DOCK5, PPP2R2A,
PNMA2, BRF2, ADAM9, TM2D2, POMK, XKR4-AS1, FAM110B, AC022182.1, CYP7B1, AC104232.3, TRAM1, MSC-AS1, MSC, PKIA, AC009812.1, RALYL, CA13, ENSG00000258256, ENSG00000253553, ESRP1, STK3, ENSG00000285982, RSPO2, TRPS1, SAMD12,
ENSG00000253227, KCNQ3, ENSG00000280303, EPPK1, SHARPIN, MROH1, LRRC24, SAXO1, RRAGA, DENND4C, FOCAD-AS1, CDKN2B-AS1, C9orf72, UBAP1, FAM219A, DNAI1, CNTFR, IL11RA, ENSG00000288586, FRG1HP, LINC01504, GOLM1, TUT7, GAS1, BARX1,
ZNF169, LINC02603, CTSV, TMOD1, ALG2, FKTN, FKTN-AS1, ENSG00000289987, LPAR1, RABGAP1, ENSG00000286718, PPP6C, ZBTB34, DNM1, ENSG00000234789, ENSG00000288956, GPRACR, AL160271.2, TTF1, TSC1, MIR548AW, FAM163B, ENSG00000279813, INPP5E, DIPK1B,
AL672277.1, ARSD, ARSL, ARHGAP6, PIGA, NR0B1, LOC124905176, ENSG00000289570, ENSG00000288856, CHST7, UBQLN2, NBDY, IGBP1, KIF4A, PDZD11, SATL1, ZNF711, ARMCX1, TCEAL4, RAB9B, DANT2, UBE2A, XIAP, TENM1, ENSG00000232599,
LOC105373334, SLC25A14, RBMX2, RTL8B, RBMX, LDOC1, SPANXA2-OT1, SLC6A8, PLXNB3, ARHGAP4, ZFY, DDX3Y, LINC01409, ENSG00000291215, AL645608.8, RNF223, TNFRSF18, CHD5, ENSG00000228750, VAMP3, SLC45A1, SLC2A5, NPPA, ENSG00000275915, RNU5E-1,
AL021155.5, RNU5E-4P, SLC25A34, ENSG00000237938, RNU1-2, ATP13A2, ENSG00000288636, PADI2, ARHGEF10L, CAMK2N1, ALPL, C1QB, ENSG00000289014, MYOM3, ENSG00000232298, CLIC4, RUNX3, AL606491.1, PIGV, ZDHHC18, ATP5IF1, ENSG00000290123, TMEM200B, LINC01756, SDC3,
LCK, SYNC, DLGAP3, AL591845.1, MACF1, TRIT1, GTF2F2P2, SLFNL1, ATP6V0CP4, AC099795.1, TMEM53, ARMH1, RNU5D-1, PTCH2, ENSG00000226499, MKNK1, AL135960.1, TRABD2B, ELAVL4, LOC105378710, DMRTA2, AL049637.2, ECHDC2, ATG4C, GNG12,
LRRC7, PIGK, ENSG00000289212, USP33, AC092807.2, ENSG00000286758, RN7SL692P, DR1, ENSG00000223745, RWDD3, RWDD3-DT, ENSG00000288810, PLPPR4, PALMD, VAV3-AS1, KCND3, TBX15, PIAS3, RNVU1-8, SEMA6C, ENSG00000289288, PSMB4, S100A14, RAB13, ENSG00000285641,
TDRD10, SHE, ENTREP3, TMEM79, SMG5, SLAMF8, SNHG28, LOC124904434, PEX19, NDUFS2, OLFML2B, RGS4, CCDC181, FIRRM, METTL18, CRYZL2P, C1orf21, SHISA4, PTPRVP, SYT2, RABIF, ENSG00000288925, TMCC2, RASSF5, IL19,
ENSG00000237074, RNU5A-8P, SNX25P1, DISP1, ENSG00000213032, STUM, ENSG00000237193, RN7SKP276, TRIM67-AS1, FMN2, AL359764.2, SDCCAG8, LARP4B-DT, LINC00200, AL513303.1, LINC00707, ENSG00000285988, LINC02642, GPR158, MIR7162, AL590068.1, LOC441666, ENSG00000259869, FXYD4, ALOX5,
ENSG00000254929, ASAH2B, AL589794.2, CDK1, SAR1A, DDIT4-AS1, P4HA1, AC010997.3, AC010997.2, RNA5SP321, ANXA11, CH25H, IFIT3, SLC16A12, FFAR4, RBP4, PAWRP1, ENSG00000234026, TLL2, LOC112268065, CWF19L1, CFAP43, CFAP58, CFAP58-DT, FHIP2A,
ENO4, LINC00867, ENSG00000232823, ENSG00000285955, ENSG00000283141, LINC01164, AL451069.2, UTF1, PIDD1, CAVIN3, APBB1, ZNF215, AC087280.2, KRT8P41, ZNF143, ZNF143-AS1, COPB1, CALCB, PLEKHA7, ENSG00000290957, NUCB2, ENSG00000256282, ENSG00000255270, ENSG00000171714, LGR4,
BDNF, AC090791.1, ELP4, IMMP1L, ENSG00000285283, SLC1A2-AS2, DDB2, SLC15A3, TMEM216, MYRF, EEF1G, ENSG00000289562, COX8A, ENSG00000256100, DNAJC4, KCNK4, KCNK4-CATSPERZ, MIR7155, RNASEH2C, OVOL1, EIF1AD, PITPNM1, TESMIN, FGF19, PPFIA1,
ENSG00000289074, NADSYN1, MIR326, MAP6, AP003086.1, TENM4, RAB30, RAB30-DT, TMEM126A, C11orf97, PIWIL4, MTMR2, PGR, ENSG00000282728, CFAP300, CWF19L2, POU2AF3, LOC100132078, C11orf52, LINC02762, ZW10, FXYD6-AS1, SMIM35, IFT46, AP004609.1,
RN7SL688P, ENSG00000254935, MSANTD2, ROBO3, PKNOX2, PKNOX2-DT, ENSG00000260209, FLI1, ENSG00000289223, ADAMTS8, LINC00940, THCAT155, CCND2, ENSG00000285901, DYRK4, RN7SL391P, FAM90A1, ALG1L10P, PHC1, AC006581.2, AC008115.1, GRIN2B, PLBD1, PLBD1-AS1, PTPRO,
ST8SIA1, KRAS, RASSF8-AS1, RPLP2P4, AC090630.1, ENSG00000289229, WNT1, DHH, AC025259.1, ESPL1, PRR13, ENSG00000257379, HOXC5, SNORD59A, LOC390332, ZBTB39, NXPH4, LOC124902947, DTX3, ENSG00000287908, AGAP2-AS1, TSPAN31, AVIL, WIF1, LINC02420,
TRHDE, ENSG00000236333, ATXN7L3B, PHLDA1-AS1, SYT1, KITLG, LOC105369885, AC010201.1, NTN4, ELK3, PAH, ASCL1, USP30, RAD9B, ENSG00000278993, CUX2, SLC8B1, MAP1LC3B2, KSR2, SUDS3, LOC124903031, SIRT4, ACADS, HNF1A, TMED2,
ENSG00000247373, DNAH10, ENSG00000256810, AC138466.3, LOC124903064, ZMYM2, LOC105370295, ATP12A, LINC00463, RNF6, AL138966.2, LINC00543, POMP, ENSG00000289569, SLC46A3, MTUS2, ENSG00000237637, PROSER1, NHLRC3, LHFPL6, ENSG00000215483, DOCK9, ENSG00000289354, GRTP1, ENSG00000233695,
ANG, RNASE4, ENSG00000259171, REM2, RBM23, ENSG00000237054, DHRS4L1, LTB4R, KHNYN, CBLN3, LINC01551, ENSG00000258474, ENSG00000289111, SNX6, NKX2-1, ENSG00000257520, FANCM, RPL36AL, MGAT2, NEMF, AL365295.2, LOC124903317, CGRRF1, GPR135, SRSF5,
SIPA1L1-AS1, PAPLN, RIOX1, LTBP2, AC013451.2, RPS6KL1, ENSG00000258876, IFT43, TMEM63C, TMED8, SAMD15, DIO2, DIO2-AS1, TTC8, KCNK13, LINC00642, CPSF2, NDUFB1, ITPK1, C14orf132, ENSG00000258793, HHIPL1, DEGS2, ENSG00000258620, DYNC1H1,
WDR20, CINP, TECPR2, ENSG00000289917, EIF5, ENSG00000291313, NIPA1, APBA2, CHRNA7, GREM1, GREM1-AS1, KATNBL1, ENSG00000288808, TSLIG3B, LOC105370777, SRP14, SRP14-DT, INAFM2, RMDN3, GOLM2, ENSG00000289277, LOC124900354, ENSG00000260870, AC084781.1, DAPK2,
ZNF609, PLEKHO2, ENSG00000249240, SLC51B, DPP8, SKOR1, ITGA11, THSD4, CT62, STRA6, ENSG00000261606, MPI, ENSG00000288901, NEIL1, DNAJA4, DNAJA4-DT, MINAR1, FSD2, ENSG00000176700, NTRK3, HAPLN3, ENSG00000279708, ENSG00000288991, ENSG00000251209, SYNM,
ENSG00000259475, AC015660.5, ENSG00000226942, LUC7L, RGS11, MIR5587, CACNA1H, UBE2I-AS1, AC106820.4, AC012178.1, ENSG00000261617, NUBP1, ENSG00000289073, PARN, PDXDC1, MPV17L, ENSG00000261130, BMERB1, VPS35L, ENSG00000283421, RABEP2, QPRT, GDPD3, PRR14, PRSS8,
PYCARD, PYCARD-AS1, TRIM72, KRABD5, ENSG00000260057, AC009102.4, AMFR, BBS2, MT3, ADGRG1, CSNK2A2, GINS3, AC009118.2, ENSG00000265690, CARMIL2, ENKD1, C16orf86, VPS4A, CYB5B, TAT-AS1, MARVELD3, AC009097.2, PMFBP1, ADAMTS18, AC025284.1,
WWOX, LINC01229, MAFTRR, NECAB2, IRF8, ENSG00000268804, FOXF1, ENSG00000260443, MIR5189, MIR22, ENSG00000262810, AC090617.1, AC006435.1, GGT6, ZFP3, ZFP3-DT, DERL2, MIS12, BACC1, CLDN7, NLGN2, TMEM256, ENSG00000262481, TNFSF12, TNFSF12-TNFSF13,
TNFSF13, AC016876.3, DNAH2, AC118755.1, ADPRM, MAP2K4, RPL21P122, LINC03227, ENSG00000225442, AC007952.4, SNORD3D, ENSG00000230607, RNU6-920P, TMEM132E, TMEM132E-DT, RASL10B, MMP28, LHX1-DT, ENSG00000279119, MIR6867, ENSG00000279775, HAP1, ADAM11, ENSG00000291175, WNT9B,
ITGB3, ENSG00000259753, AC068234.3, EFCAB13, ENSG00000263293, TBX21, SNX11, HOXB4, NXPH3, DLX3, ENSG00000250282, ENSG00000279792, MYCBPAP, AC021491.1, SPATA20, LOC101927253, ABCC3, ANKRD40CL, VEZF1, ENSG00000280233, AC015813.1, TSPOAP1, MIR142HG, PRR11, METTL2A,
PRR29, AC006947.1, PITPNC1, CPSF4L, BTBD17, SAP30BP-AS1, ITGB4, UNC13D, SNORD1C, LINC01993, RN7SL454P, TIMP2, C1QTNF1-AS1, AC100791.2, AC100791.1, LOC124904072, RPTOR, LOC124904076, BAIAP2, GPS1, RFNG, AC024361.3, AP002478.2, L3MBTL4, GATA6-AS1,
GATA6, ANKRD29, AQP4-AS1, CDH2, ENSG00000265888, ASXL3, ENSG00000267642, ZNF396, CELF4, LOC124904288, HAUS1, NETO1, ENSG00000266844, ENSG00000286186, ENSG00000267530, LOC101928450, PLPPR3, KISS1R, GRIN3B, SBNO2, EFNA2, RNU6-1223P, AC092068.2, DIRAS1, AC006538.4,
ENSG00000252408, TBXA2R, DAPK3, FSD1, ENSG00000280239, PLIN4, MIR7-3HG, CRB3, TUBB4A, TNFSF9, ENSG00000269546, VAV1, ZNF561, ZNF561-AS1, ZNF833P, ZNF700, ENSG00000267179, ZNF44, TRIR, LYL1, MIR27A, MIR23A, PALM3, RASAL3, ENSG00000279748,
USE1, IL12RB1, LRRC25, TMEM59L, PBX4, LPAR2, ZNF90, ZNF626, ZNF493, ZNF429, ZNF536, AC005597.1, AC008738.5, WTIP, HAMP, U62631.1, FFAR2, AD000090.1, ZBTB32, ZNF382, ZNF790-AS1, LINC01535, ZNF781, RYR1, ZNF780A,
AC005614.1, ENSG00000269749, CYP2T1P, ERFL, PSG6, PHLDB3, ETHE1, ZNF283, ZNF45, CBLC, DMPK, ENSG00000269151, PTGIR, C5AR2, SELENOW, CARD8-AS1, PPP1R15A, SAXO3, LOC105372435, ENSG00000287001, SYT3, SHANK1, KLK8, SIGLEC17P, SIGLEC6,
ZNF665, ZNF765, PRKCG, PRPF31, TFPT, AC245052.1, HSPBP1, COX6B2, IL11, ZNF471, PEG3, ZNF606, ZNF606-AS1, ZNF274, ALKAL2, ENSG00000288786, LOC124907726, SOX11, ENSG00000224128, AC108025.1, AC010729.2, ENSG00000230515, ENSG00000236790, ASAP2, ATP6V1C2,
KCNF1, LINC00570, LOC105373429, TTC32, ENSG00000271991, MATN3, ITSN2, CENPO, PTRHD1, ENSG00000289567, GAREM2, ABHD1, KRTCAP3, FOSL2-AS1, CRIM1-DT, RMDN2, PIGF, KCNK12, EFEMP1, PPP3R1-AS1, TIMCC, FIGLA, CCT7, TLX2, DQX1,
SEMA4F, LOC102724482, LINC01291, GGCX, REEP1, RMND5A, RNF103-CHMP3, SEMA4C, AFF3, LINC01849, CREG2, ENSG00000289167, ENSG00000230690, SOWAHC, GLI2, CNTNAP5, CNTNAP5-DT, IWS1, SAP130, AMER3, LOC124907890, TMEM163, SPOPL, ENSG00000228043, ARHGAP15,
ENSG00000275372, KIF5C, NMI, CYTIP, BAZ2B-AS1, FIGN, CSRNP3, AC009495.3, B3GALT1, AC073050.1, LINC01960, ATP5MC3, HOXD10, HOXD3, ENSG00000226363, MIR1258, CERKL, NEUROD1, ZSWIM2, ORC2, ENSG00000183308, ENSG00000289026, NBEAL1, CMKLR2, AC122136.1,
CRYBA2, PTPRN, DOCK10, SLC19A3, SLC16A14, SP110, C2orf72, AC017104.1, LINC02610, AC012485.1, IFT54, PDCD1, ENSG00000274269, RAD21L1, RPL21P2, TMEM230, LINC00654, OVOL2, AL121761.1, FOXA2, CST3, LOC284798, HM13-AS1, BCL2L1-AS1, AL035420.3,
DLGAP4-AS1, VSTM2L, ENSG00000235408, SNORA71D, SNORA71E, SACK1D, JPH2, RIMS4, YWHAB, ENSG00000233352, PIGT, CDH22, SNORD12B, TFAP2C, ENSG00000277496, FNDC11, RTEL1-TNFRSF6B, SOX18, ANKRD20A11P, NRIP1, NCAM2, CFAP298, CFAP298-TCP10L, TMEM50B, SON,
ENSG00000249209, CLDN14, KCNJ6, ENSG00000289445, MX2, UMODL1, SLC37A1, ENSG00000230061, ITGB2-AS1, MIR6815, MCM3AP, YBEY, RPL8P5, AC007731.3, LINC01637, ZNF280A, ENSG00000253234, SPECC1L, SPECC1L-ADORA2A, SNRPD3, GGT1, EMID1, RASL10A, MTMR3, LIMK2,
ENSG00000230866, HMGXB4, CACNG2, ENSG00000234688, CSF2RB, ENSG00000235237, LOC100506271, LGALS1, ENSG00000100101, NOL12, DDX17, AL021707.3, AL021707.5, DNAL4, SYNGR1, MGAT3, MIR1281, ENSG00000235513, ENSG00000289841, SMIM45, TTLL1, LINC01639, CELSR1, BX539320.1, CR559946.1,
AC026202.3, CAMK1, ATP2B2, MKRN2, RBSN, ENSG00000289750, AC090948.2, OSBPL10-AS1, CNOT10, VILL, DLEC1, MYRIP, VIPR1, NKTR, MIR138-1, ZNF660, CDCP1, QARS1, LINC03143, TMEM115, WNT5A-AS1, DNASE1L3, AC093418.1, ENSG00000285708, PROK2,
LOC105377156, LINC00877, ENSG00000278934, CNTN3, ZNF717, VGLL3, CHMP2B, MIR4795, AC026100.1, CPOX, ENSG00000242242, AC093010.2, TIMMDC1, ENSG00000272662, CCDC14, OSBPL11, RNU2-37P, RUVBL1-AS1, EEFSEC, ENSG00000244300, ENSG00000249846, PIK3R4, NUDT16L2P, NPHP3, NPHP3-AS1,
NPHP3-ACAD11, RAB6B, AC117383.1, ZBTB38, PAQR9, LOC101928105, MED12L, SLC66A1LP, SMC4, SPTSSB, LINC01322, MECOM, PRKCI, CCDC39-AS1, CCDC39, ATP11B, ENSG00000240063, MCF2L2, SNHG33, THPO, ENSG00000197099, MCF2L2P1, TPRG1, ENSG00000234076, CLDN1,
FGF12, MB21D2, MIR3137, PPP1R2, AC069213.1, SDHAP2, ENSG00000232065, ENSG00000248564, ABCA11P, SLC49A3, SPON2, FGFR3, ADD1, HTT-AS, MSX1, CRMP1, WFS1, AFAP1, HS3ST1, ENSG00000287778, PROM1, SLIT2, ARAP2, KLHL5, RHOH,
ATP10D, ENSG00000286294, OCIAD1, ENSG00000283156, ENSG00000290817, HOPX, IGFBP7, IGFBP7-AS1, AC111197.1, YTHDC1, ENSG00000233860, PRDM8, PRDM8-AS1, PRKG2, MAPK10, PKD2, ENSG00000289034, AC131944.1, MIR3684, DNAJB14, SGMS2, MCUB, BBS7, BBS7-DT, BBS12,
ENSG00000224786, FGF2, FAT4, AC097462.3, PCDH10, PCDH10-DT, AC112236.2, MGST2, ZNF827, POU4F2, ENSG00000287292, TMEM154, MSMO1, HMGB2, GLRA3, AGA, WWC2-AS1, CASP3, PRIMPOL, AC093824.2, PLEKHG4B, ENSG00000250645, AC122719.3, ENSG00000248949, LOC124901165,
RN7SKP73, ICE1-DT, ICE1, LOC100419318, ENSG00000279075, ENSG00000286970, CDH18, TTC23L, TTC23L-AS1, SLC1A3-AS1, ISL1-DT, PELO, ITGA1, GPX8, SHISAL2B, SV2C, ENSG00000248127, CKMT2, AC026726.1, GIN1, PPIP5K2, PPIC, GRAMD2B, ENSG00000280104, SLC25A48,
PKD2L2, ENSG00000250159, MZB1, AC008667.1, NDFIP1, ARHGAP26, SH3RF2, PPP2R2B, ADRB2, CSF1R, SYNPO, SYNPO-AS2, ENSG00000279204, AC091820.2, FBLL1, KCNIP1-AS1, ENSG00000253348, SH3PXD2B, NKX2-5, AC139493.2, DDX41, SNORD96A, AL357054.4, SERPINB1, ENSG00000288860,
AL139095.5, AL358777.1, GMPR, ATXN1, TPMT, ID4, H4C1, H2AC4, H3C6, H3C8, BTN1A1, H3C10, H3C11, ZSCAN9, RPP21, MDC1, ENSG00000263020, LINC03219, ENSG00000289559, ENSG00000230313, MIR6834, ENSG00000204188, DEF6, GNMT, CRIP3,
LRRC73, ENPP5, ENSG00000164393, ADGRF4, LRRC1, MTO1, CD109, CD109-AS1, MYO6, HMGN3-AS1, TPBG, ENSG00000286875, RIPPLY2, AL139232.1, ANKRD6, FUT9, FUT9-DT, UFL1, COQ3, RTN4IP1, QRSL1, PDSS2, ENSG00000236347, GJA1, CCN2,
SLC2A12, ENSG00000290029, SLC35D3, ARFGEF3, ENSG00000229017, HYMAI, STX11, SAMD5, TAB2, PLEKHG1, AL450344.3, ESR1, TIAM2, ENSG00000233044, SNX9-AS1, SERAC1, GTF2H5, PACRG, PRKN, AL445307.1, BX322234.2, AC093627.3, ZFAND2A, ZFAND2A-DT, ENSG00000188365,
AC093620.1, TNRC18, ENSG00000290091, ZDHHC4, ENSG00000233108, SNORA63, DNAH11, MIR196B, AC005013.1, TRIL, WIPF3, CRHR2, PDE1C, SEPTIN7-DT, GLI3, ENSG00000290065, HECW1, AC005537.1, PGAM2, AC017116.1, GCK, ZMIZ2, IKZF1, ENSG00000289177, GTF2IRD1P1,
SBDS, LOC105375344, ELN-AS1, ABCB4, TMEM130, ARPC1B, ZSCAN25, LOC105375423, TFR2, NAT16, RELN, GPR85, ANKRD7, POT1, LRRC4, ENSG00000289434, METTL2B, TSPAN33, ENSG00000277269, AGBL3, AC015987.1, MTPN, PARP12, ADCK2, GSTK1,
FAM131B, RNY4, ZNF786, ZNF425, RN7SL521P, ZNF282, GIMAP8, LOC105375594, DEFB1, TRMT9B, MTMR7, LOC254896, ENSG00000284956, CCDC25, KIF13B, PLPP5, ADAM32, ENSG00000286878, C8orf34, TRPA1, UBE2W, ENSG00000258677, ENSG00000286113, LOC105375903, PEX2,
ENSG00000288756, LOC124901966, CPNE3, AC037450.1, MMP16, NECAB1, DPY19L4, UQCRB, UQCRB-AS1, TSPYL5, AC016877.3, RIMS2, TMEM74, MED30, SACK1A, ENSG00000253258, PCAT2, MYC, MIR1207, SLA, LINC02055, KCNK9, ENSG00000280326, LYNX1, LYNX1-SLURP2,
ENSG00000204791, CATSPERQ, TMEM276-ZFTRAF1, TMEM276, RPL8, MIR6850, ENSG00000288876, BNC2, SH3GL2, AL353732.1, AL449423.1, LINGO2, PHF24, FANCG, UNC13B, TESK1, CA9, CLTA, LINC01506, PIP5K1B, ENTREP1, AL353743.2, KIF27P2, DAPK1, S1PR3,
SEMA4D, SYK, AL162585.1, ENSG00000229694, LOC105379829, ROR2, PHF2, FBP1, FOXE1, PLPPR1, GNG10, COL27A1, ZBTB6, LHX2-AS1, PBX3, RALGPS1, ENG, GOLGA2, SWI5, ENSG00000226355, AL353803.4, PRRX2, PRDM12, SARDH, MIR4669,
CCDC187, C9orf163, EGFL7, SNORA17B, LCN10, ENTPD2, MRPL41, CACNA1B, SHROOM2, OFD1, TRAPPC2, NHS, TAB3, DMD, DYNLT3, ATP6AP2, SLC9A7, ENSG00000288759, ENSG00000235636, RNU6-722P, ZXDB, AR, YIPF6, ENSG00000289038, PHKA1,
MAGT1, XKRX, ARMCX2, RNF128, MID2, PSMD10, ATG4A, IRS4, ENSG00000237863, CHRDL1, LHFPL1, PLS3, KLHL13, RAP2C-AS1, MOSPD1, PRRG3, GABRE, PNMA3, ATP6AP1-DT, ATP6AP1, CMC4, MTCP1, PRKY, ENSG00000289826, ENSG00000226863,
TMSB4Y, ENSG00000290853, ENSG00000225880, LINC01128, ENSG00000230021, TNFRSF4, MXRA8, RN7SL657P, LINC01770, TMEM240, SLC35E2B, MMEL1, ENSG00000287828, ENSG00000289914, AL354956.1, DRAXIN, NPPB, AL451042.1, ARHGEF19, UBXN10, ENSG00000289402, LOC107984928, ENSG00000259984, SELENON, LOC124904769,
AL357500.1, ENSG00000277916, LINC01778, HCRTR1, AL354919.1, FAM167B, BSDC1, ZBTB8A, AZIN2, MIR3605, TFAP2E, AL354702.2, MYCL-AS1, COL9A2, LOC100128362, AL391730.2, ENSG00000288955, LINC00853, ENSG00000225506, PDZK1IP1, TAL1, FOXD2, CZIB, CZIB-DT, TCEANC2,
TMEM59, MIR4781, CDCP2, PCSK9, LINC01767, DAB1, PATJ, ENSG00000271200, IL12RB2, MIGA1, RNA5SP21, GIPC2, AL353651.1, ODF2L, BARHL2, ENSG00000224093, CNN3, ENSG00000235501, MIR137HG, MIR137, MIR2682, FRRS1, NTNG1, STXBP3, LRIF1,
AL360270.3, LINC01750, CTTNBP2NL, RHOC, LOC100421116, AL136376.1, AL359915.1, LINC01780, ZNF697, EMBP1, AL592494.2, PDZK1, FMO5, GPHRB, RNVU1-7, APH1A, C1orf54, CTSS, ZNF687, AL391069.1, AL391335.1, CELF3, RIIAD1, S100A1, S100A13,
MIR6737, HAX1, LENEP, GBA1LP, HCN3, RXFP4, LOC105371729, SSR2, ARHGEF11, LY9, ENSG00000228917, USP21, AL590714.1, FCGR2A, C1orf226, LOC127814295, LRRC52, KIFAP3, ANKRD45, ENSG00000285777, AXDND1, KIAA1614, MR1, C1orf21-DT, NIBAN1,
AL136987.1, B3GALT2, ENSG00000290125, ZNF281, IPO9, IPO9-AS1, PTPN7, LRRN2, SLC60A1, ENSG00000285417, ENSG00000271680, SYT14, SERTAD4, ENSG00000203706, RPS6KC1, KCNK2, MARK1, HHIPL2, LOC124904522, CCDC185, CAPN2, ENSG00000227711, GUK1, LOC124904535, RNA5SP18,
EGLN1, ENSG00000229228, SIPA1L2, AL122008.1, RPS15P2, AL355472.2, KMO, ADARB2-AS1, ENSG00000233117, LOC105376387, ENSG00000289239, AL390294.1, DHTKD1, MIR548AK, MINDY3, PLXDC2, LOC124902388, SPAG6, LOC124902392, LRRC37A6P, JCAD, MAP3K8, ENSG00000234811, FRMPD2, WDFY4,
ENSG00000254271, RTKN2, AC067751.1, LOC124902439, MYPN, NEUROG3, LOC101929021, EIF4EBP2, PCBD1, UNC5B-AS1, MCU, DLG5, CDHR1, RGR, CCSER2, GRID1-AS2, ADIRF, AL157893.2, ANKRD22, IFIT2, MYOF, SLIT1, ANKRD2, SFRP5, CRTAC1,
LOXL4, PDZD7, CALHM2, AL121929.3, COL17A1, ACSL5, ADRB1, CCDC186, MIR2110, TRUB1, GFRA1, LOC107984273, SPMIP5, HSPA12A-AS1, DENND10, ENSG00000228485, FANK1-AS1, C10orf90, MKI67, EBF3, DPYSL4, ENSG00000224758, ADAM8, CALY, CEND1,
PRADX, SYT8, TNNI2, TRPM5, KCNQ1, MRGPRE, CCKBR, AC091564.5, AC107884.2, ENSG00000255159, RASSF10, ENSG00000254670, ENSG00000256206, LINC02682, RPS13, SAAL1, ENSG00000255254, GAS2, LGR4-AS1, KCNA4, MPPED2, ENSG00000284969, PRR5L, AC087521.1, PEX16

Transcription factor: MAX (MYC associated transcriptional regulator X)
